# Eno2

Organism: Mus musculus
Source: miEAA, miRTarBase mature

microRNAs (35):
- mmu-miR-10a-5p
- mmu-miR-466o-3p
- mmu-miR-10b-5p
- mmu-miR-5121
- mmu-miR-30e-5p
- mmu-miR-3967
- mmu-miR-1192
- mmu-miR-30d-5p
- mmu-miR-669e-5p
- mmu-miR-1195
- mmu-miR-24-3p
- mmu-miR-466m-3p
- mmu-miR-297c-5p
- mmu-miR-30b-5p
- mmu-miR-466l-3p
- mmu-miR-384-5p
- mmu-miR-665-3p
- mmu-miR-709
- mmu-miR-495-3p
- mmu-miR-208a-5p
- mmu-miR-301b-3p
- mmu-miR-883a-5p
- mmu-miR-30c-5p
- mmu-miR-3089-5p
- mmu-miR-539-5p
- mmu-miR-669d-5p
- mmu-miR-30a-5p
- mmu-miR-1190
- mmu-miR-297a-5p
- mmu-miR-297b-5p
- mmu-miR-804
- mmu-miR-706
- mmu-miR-431-5p
- mmu-miR-218-5p
- mmu-miR-339-5p
